# COX15

Organism: Homo sapiens
Source: miEAA, miRTarBase mature

microRNAs (26):
hsa-miR-199a-5p hsa-miR-448 hsa-miR-218-5p hsa-miR-4676-5p hsa-miR-153-3p hsa-miR-4480 hsa-miR-3179 hsa-miR-7515 hsa-miR-515-3p hsa-miR-4710 hsa-miR-199b-5p hsa-miR-6864-5p hsa-miR-371a-3p hsa-miR-597-5p hsa-miR-505-5p hsa-miR-1343-5p hsa-miR-939-5p hsa-miR-7855-5p hsa-miR-371b-3p hsa-miR-33b-3p hsa-miR-4717-3p hsa-miR-519e-3p hsa-miR-4267 hsa-miR-575 hsa-miR-592
hsa-miR-6827-5p
